channel activity
Candida dubliniensis CD36, Gene Ontology annotations

Enables the energy-independent facilitated diffusion of a solute through a transmembrane aqueous pore or channel. Stereospecificity is not exhibited but this transport may be specific for a particular molecular species or class of molecules.

Identifier: GO:0015267
Synonyms: channel/pore class transporter activity; nonselective channel activity
Parent terms: is a passive transmembrane transporter activity
Child terms with annotated genes: monoatomic ion channel activity (10); ammonium channel activity (2); gated channel activity (6)
Aspect: molecular function
Evidence codes: IEA electronic annotation

Genes annotated directly (1):
- AQY1 (Aqy1p): enables, IEA

Further genes annotated to more specific terms (12):
CCH1, CD36_05870, YVC1, PHM7, SPO75, FLC2, GEF2, CD36_06750, CD36_40200, CD36_08890, CD36_64780, CD36_63930
